Buruli ulcer disease
Xenopus tropicalis, Alliance of Genome Resources disease annotations

A primary bacterial infectious disease that results in infection located in skin or located in subcutaneous tissue, has material basis in Mycobacterium ulcerans, which could be transmitted by insects. The bacterium produces a toxin, named mycolactone, which causes subcutaneous fat necrosis and inhibits an immune response. The infection has symptom nodule, which is a painless, mobile swelling in the skin.

Identifier: DOID:0050456
Synonyms: Bairnsdale ulcer; Buruli ulcer; Buruli ulcer diseases; BURULI ULCER, SUSCEPTIBILITY TO; Daintree ulcer; Mossman ulcer
Parent terms: is a primary bacterial infectious disease; is a chronic ulcer of skin; is a Nontuberculous Mycobacterium Infections
Evidence codes: IEA electronic annotation

Associated genes (1):
- slc11a1 (solute carrier family 11 member 1): implicated via orthology, IEA based on SLC11A1 (Hsa)
